# positive regulation of autophagosome-lysosome fusion

Organism: Gallus gallus
Source: Gene Ontology annotations
Aspect: biological process
Evidence codes: IEA electronic annotation

Any process that activates or increases the rate which autophagosomes fuse with a vacuole (yeast) or lysosome (e.g. mammals and insects).

Genes annotated directly (2):
- ZNRF1 (zinc and ring finger 1): involved in, IEA
- ZNRF2 (zinc and ring finger 2): involved in, IEA

Identifier: GO:0160177
Parent terms: is a positive regulation of vesicle fusion
Regulates: positively regulates autophagosome-lysosome fusion
